Compound: Desmethylbellidifolin
Species: Homo sapiens
Database: Probes & Drugs

Targets (11):
- CDK5 (cyclin dependent kinase 5): biochemical pActivity 6.7
- CLK1 (CDC like kinase 1): biochemical pActivity 7.53; cellular pActivity 6.62
- CDK5R1 (cyclin dependent kinase 5 regulatory subunit 1): biochemical pActivity 6.7
- MAOA (monoamine oxidase A): biochemical pActivity 4.89
- CLK3 (CDC like kinase 3): cellular pActivity 5.12
- DYRK2 (dual specificity tyrosine phosphorylation regulated kinase 2): cellular pActivity 5.57
- CLK2 (CDC like kinase 2): cellular pActivity 5.77
- DYRK1A (dual specificity tyrosine phosphorylation regulated kinase 1A): biochemical pActivity 7.22; cellular pActivity 6.58
- MGAM (maltase-glucoamylase): biochemical pActivity 5.28
- CLK4 (CDC like kinase 4): cellular pActivity 6.83
- DYRK1B (dual specificity tyrosine phosphorylation regulated kinase 1B): cellular pActivity 6.57
